# evoked neurotransmitter secretion

Organism: Drosophila melanogaster
Source: Gene Ontology annotations
Aspect: biological process
Evidence codes: IDA direct assay; IMP mutant phenotype

Neurotransmitter secretion that occurs in the presence of the action of a secretagogue or a presynaptic action potential.

Genes annotated directly (3):
- DCAF12 (DDB1 and CUL4 associated factor 12): involved in, IDA PMID:30670470
- DCTN1-p150 (Dynactin 1, p150 subunit): involved in, IMP PMID:22542187
- Esyt2 (Extended synaptotagmin-like protein 2): involved in, IMP PMID:28882990

Identifier: GO:0061670
Synonyms: stimulus-dependant neurotransmitter secretion
Parent terms: is a neurotransmitter secretion
